# DV90

Organism: Homo sapiens
Source: Harmonizome dataset CCLE Cell Line Gene Mutation Profiles
Set type: cell line
Association: gene-cell line associations by mutation of gene in cell line
Measurement: gene mutation by hybrid capture sequencing

Genes (293):
ERC1, PTEN, NLRP3, ELAVL1, ACACA, MAML2, FLI1, IRS1, DDX6, PRKD3, CDC42BPB, LRP1B, TRAF2, VEGFC, CARS1, ITGA10, MAP4K4, PRKCE, CUBN, HUNK, CDC25C, PDGFRA, LCP1, ETV1, ITPR2,
GRIK1, NFIA, NTRK2, HNRNPA2B1, PRP4K, TLR4, TP53BP1, LAMA1, MAP3K1, BRD2, PHIP, ACVR1C, SOX2, MAP3K14, ACACB, ADAMTS18, PML, RASGRF1, GUCY2C, CNTN6, SACS, KLK7, ADAM17, CIT, GRK2,
EDNRA, IRF4, SMARCA4, WNK1, MYCN, ACVR2A, SPEN, NEK9, NR1H2, HNF1A, AR, LZTR1, HSP90AB1, EPHA4, STRADA, ZNF423, NPM1, SEPTIN6, OMD, KRAS, PMS1, MYO18B, SORL1, PTGS2, GATA2,
AFDN, TYK2, BMPR2, NEK1, EIF2AK2, ITPR1, WNK4, NACA, PIK3C2G, TRIP11, STK40, VRK3, ARHGAP29, PDIK1L, EPS15, ERCC4, CYP27B1, CREBBP, IKBKB, UNC79, MSI2, ERBB2, PRKDC, CDK13, FIP1L1,
ALS2, TNIK, DYRK1B, BIRC6, SOX10, ABI1, B3GALT6, ERN1, PTCH1, GRIN2A, SP110, SYK, CPAMD8, CHD1, MLLT1, RBPJ, ZNF608, MYLK3, LETM2, ARID1A, JAG2, PAX7, TNFRSF1A, POU5F1, PIK3CB,
NCAM1, TBCK, RB1, IL6ST, CIC, MYT1, KIAA1549, HGF, PIP5K1B, BRCC3, PSIP1, POMK, ILK, MECOM, OBSCN, GRIA3, MAP3K21, PSKH2, BRAF, KDM5A, PORCN, VRK2, BLM, WAS, EIF2AK3,
BCR, RIMS2, SLC45A3, CASP8, BRD3, TTBK1, TEX14, SIK3, COQ8A, CSMD3, NYNRIN, CSNK1G3, CDC25A, TTN, AKAP9, PIK3C2A, MLLT6, HOXC13, SIRT1, AAK1, CDX2, TSC2, NSD3, LRRK2, RIF1,
RPTOR, CBFA2T3, GNAS, MAML3, DACH1, DUSP6, LMNB2, PKN1, ALPK2, NIPBL, APC, WNK2, CLTCL1, MAX, PTPRU, DPYD, NOVA1, TEC, MYO3A, AKAP12, KAT7, PBK, ADAM28, BTG1, RECQL4,
CD79B, ERBB3, PRKG1, PDE4DIP, KMT2C, TOP2A, NOTCH3, NPR1, EXT1, MYH9, RPS6KA5, SMAD7, PDPK1, PTPRC, UNC13C, CAMK4, DGKB, MAP3K9, SET, RAD50, RPL22, CEP43, TRIM28, MGA, SCYL3,
MAP2K6, MAP3K4, MAP2K3, PAX5, KPNA5, SHC1, STK31, SMURF2, SERPINB1, SRPK1, IGF1R, GRK1, TP63, CDC34, TNFRSF1B, BICRA, ALK, MAF, ITGB6, GLI2, EIF4A2, TRPS1, EWSR1, CXCR4, NSD2,
NUP214, AFF1, EHBP1, TLR3, F8, MAP4K2, MN1, PIP4K2A, SGK3, FN1, CLK1, MLLT3, FLNB, HDAC2, UBE3B, HIPK4, ATP11A, MYH11, CDK18, HBD, DAB1, MAPKBP1, KSR2, GLG1, EPHB3,
SLK, GHR, BAP1, HIF1A, RHOA, PIK3R1, PRKCH, DIP2C, MAP3K6, RGL1, WDHD1, CIITA, TGFBR2, NCOA3, PRKACB, SEPTIN5, FER, FANCM
